GO term: nucleotide-sugar transmembrane transport
Species: Rattus norvegicus
Database: Gene Ontology annotations
Description: The directed movement of nucleotide-sugars into, out of or within a cell, or between cells, by means of some agent such as a transporter or pore. Nucleotide-sugars are any nucleotide in which the distal phosphoric residue of a nucleoside 5'-diphosphate is in glycosidic linkage with a monosaccharide or monosaccharide derivative.
Identifier: GO:0015780
Parent terms: is a organophosphate ester transport; is a nucleobase-containing compound transport; is a transmembrane transport; is a carbohydrate derivative transport
Child terms with annotated genes: purine nucleotide-sugar transmembrane transport (1); pyrimidine nucleotide-sugar transmembrane transport (13)
Aspect: biological process
Evidence codes: IBA biological aspect of ancestor

Genes annotated directly (2):
- Slc35d1 (solute carrier family 35 member D1): involved in, IBA
- Slc35d2 (solute carrier family 35 member D2): involved in, IBA

Further genes annotated to more specific terms (12):
- Slc35a1 (solute carrier family 35 member A1)
- Slc35a4 (solute carrier family 35, member A4)
- Slc35a5 (solute carrier family 35, member A5)
- Slc35c1 (solute carrier family 35 member C1)
- Slc35c2 (solute carrier family 35 member C2)
- Slc35a2 (solute carrier family 35 member A2)
- Slc35b1 (solute carrier family 35, member B1)
- Slc35d4 (solute carrier family 35 member D4)
- Slc35b4 (solute carrier family 35 member B4)
- Slc35a3 (solute carrier family 35 member A3)
- Slc35g3 (solute carrier family 35, member G3)
- Slc35d3 (solute carrier family 35, member D3)
